# protein-containing complex localization (GO:0031503)

Organism: Rattus norvegicus
Source: miEAA, GO Annotations indirect mature

microRNAs (5):
- rno-miR-543-5p
- rno-miR-26b-5p
- rno-miR-21-5p
- rno-miR-29b-3p
- rno-miR-290
